# beta-fructofuranosidase activity

Organism: Aspergillus nidulans FGSC A4
Source: Gene Ontology annotations
Aspect: molecular function
Evidence codes: IEA electronic annotation

Catalysis of the reaction: a fructofuranosylated fructofuranosyl acceptor + H2O = a non fructofuranosylated fructofuranosyl acceptor + a beta-D-fructofuranoside.

Genes annotated directly (1):
- ANIA_05012 (uncharacterized protein): enables, IEA

Identifier: GO:0004564
Synonyms: beta-D-fructofuranoside fructohydrolase activity
Parent terms: is a hydrolase activity, hydrolyzing O-glycosyl compounds
Child terms with annotated genes: sucrose alpha-glucosidase activity (1)
